GO term: endoplasmic reticulum to Golgi vesicle-mediated transport
Species: Xenopus tropicalis
Database: Gene Ontology annotations
Description: The directed movement of substances from the endoplasmic reticulum (ER) to the Golgi, mediated by COP II vesicles. Small COP II coated vesicles form from the ER and then fuse directly with the cis-Golgi. Larger structures are transported along microtubules to the cis-Golgi.
Identifier: GO:0006888
Synonyms: anterograde (ER to Golgi) transport; anterograde transport, endoplasmic reticulum to Golgi; anterograde transport, ER to Golgi; anterograde vesicle-mediated transport, endoplasmic reticulum to Golgi; anterograde vesicle-mediated transport, ER to Golgi; endoplasmic reticulum to Golgi transport
Parent terms: is a intracellular transport; is a Golgi vesicle transport
Child terms with annotated genes: COPII-coated vesicle budding (16)
Aspect: biological process
Evidence codes: IBA biological aspect of ancestor; IEA electronic annotation; ISS sequence or structural similarity

Genes annotated directly (4):
- cnih4 (cornichon family member 4): acts upstream of or within, ISS | involved in, IBA
- cul3 (cullin 3): acts upstream of or within, ISS
- steep1 (STING1 ER exit protein 1): acts upstream of or within, ISS | involved in, IBA
- yif1b (Yip1 interacting factor homolog B, membrane trafficking protein): acts upstream of or within, IEA; ISS | involved in, IBA

Genes annotated directly: acts upstream of or within, IEA (17):
sec23b, mppe1, yipf5, trappc2l, sec24c, sec24a, trappc2, LOC100491292, golt1b, spast, yipf6, sec31a, sec24b, sec23a, sec31b, sec23ip, sec24d

Genes annotated directly: acts upstream of or within, IEA | involved in, IBA (16):
- bcap29 (B cell receptor-associated protein 29)
- bcap31 (B cell receptor associated protein 31)
- copa (COPI coat complex subunit alpha)
- ergic1 (endoplasmic reticulum-golgi intermediate compartment 1)
- ergic2 (ERGIC and golgi 2)
- ergic3 (ERGIC and golgi 3)
- gosr1 (golgi SNAP receptor complex member 1)
- sec22a (SEC22 homolog A, vesicle trafficking protein)
- sec22b (SEC22 homolog B, vesicle trafficking protein)
- sec22c (SEC22 homolog C, vesicle trafficking protein)
- tex261 (testis expressed 261)
- tfg (trafficking from ER to golgi regulator)
- trappc1 (trafficking protein particle complex subunit 1)
- trappc4 (trafficking protein particle complex subunit 4)
- yipf4 (Yip1 domain family member 4)
- yipf7 (Yip1 domain family member 7)

Genes annotated directly: involved in, IBA (44):
- acbd3 (acyl-CoA binding domain containing 3)
- copg1 (COPI coat complex subunit gamma 1)
- trappc3l (trafficking protein particle complex subunit 3L)
- trip11 (thyroid hormone receptor interactor 11)
- cope (COPI coat complex subunit epsilon)
- trappc5 (trafficking protein particle complex subunit 5)
- stx5 (syntaxin 5)
- LOC116411584 (TBC1 domain family member 20-like)
- tmed9 (transmembrane p24 trafficking protein 9)
- whamm (WAS protein homolog associated with actin, golgi membranes and microtubules)
- tmed2 (transmembrane p24 trafficking protein 2)
- tmed7 (transmembrane p24 trafficking protein 7)
- tmed1 (transmembrane p24 trafficking protein 1)
- sar1a (secretion associated, Ras related GTPase 1A)
- trappc3 (trafficking protein particle complex subunit 3)
- arcn1 (archain 1)
- uso1 (USO1 vesicle transport factor)
- tmed5 (transmembrane p24 trafficking protein 5)
- rint1 (RAD50 interactor 1)
- lman2l (lectin, mannose-binding 2-like)
- zw10 (zw10 kinetochore protein)
- trappc6b (trafficking protein particle complex subunit 6B)
- scfd1 (sec1 family domain containing 1)
- ier3ip1 (immediate early response 3 interacting protein 1)
- lman1 (lectin, mannose binding 1)
- lman2 (lectin, mannose-binding 2)
- copg2 (COPI coat complex subunit gamma 2)
- ykt6 (YKT6 v-SNARE homolog)
- sec16b (SEC16 homolog B, endoplasmic reticulum export factor)
- bet1 (Bet1 golgi vesicular membrane trafficking protein)
- tmed10 (transmembrane emp24-like trafficking protein 10 (yeast))
- tbc1d20 (TBC1 domain family member 20)
- mia2 (MIA SH3 domain ER export factor 2)
- tmed4 (transmembrane p24 trafficking protein 4)
- rabggta (Rab geranylgeranyltransferase subunit alpha)
- cplx3 (complexin 3)
- tmed10l (transmembrane p24 trafficking protein 10 like)
- preb (prolactin regulatory element binding)
- trappc6a (trafficking protein particle complex subunit 6A)
- sar1b (secretion associated, Ras related GTPase 1B)
- mia3 (MIA SH3 domain ER export factor 3)
- gp25l (Glycoprotein 25L)
- copb1 (COPI coat complex subunit beta 1)
- copb2 (COPI coat complex subunit beta 2)

Further genes annotated to more specific terms (2):
- pef1 (penta-EF-hand domain containing 1)
- sec13 (SEC13 homolog, nuclear pore and COPII coat complex component)
